GO term: phosphatidic acid binding
Species: Danio rerio
Database: Gene Ontology annotations
Description: Binding to phosphatidic acid, any of a class of glycerol phosphate in which both the remaining hydroxyl groups of the glycerol moiety are esterified with fatty acids.
Identifier: GO:0070300
Synonyms: phosphatidate binding
Parent terms: is a phospholipid binding; is a anion binding
Aspect: molecular function
Evidence codes: IBA biological aspect of ancestor; ISS sequence or structural similarity

Genes annotated directly (4):
- plekhn1 (pleckstrin homology domain containing N1): enables, IBA
- nme3 (NME/NM23 nucleoside diphosphate kinase 3): enables, ISS
- opa1 (OPA1 mitochondrial dynamin like GTPase): enables, ISS
- uqcc3 (ubiquinol-cytochrome c reductase complex assembly factor 3): enables, ISS
